# miR-875-5p

Organism: Homo sapiens
Source: TargetScan Human 7.2
Method: predicted from conserved seed matches in 3' UTRs; 8mer sites are usually the strongest, then 7mer-m8 and 7mer-A1

Predicted targets whose best site is 7mer-a1 (31):
AC006372.1 ASB7 B3GALT5 C6orf62 CASKIN1 CECR2 CHSY3 CMTM8 CSNK1A1 CTNNA2 DDX17 FTO GPCPD1 GRID1 HIPK2 HNRNPA3 INSIG2 NEDD4L NXPE3 PACSIN1 PITPNA PPIL2 PSMD11 SH3GLB1 SNX11
SOCS2 TASOR USP31 VKORC1L1 ZBTB10 ZFAND5

Predicted targets whose best site is 7mer-m8 (54):
- CLOCK (clock circadian regulator)
- CCNY (cyclin Y)
- ITGBL1 (integrin subunit beta like 1)
- NCBP1 (nuclear cap binding protein subunit 1)
- B3GAT2 (beta-1,3-glucuronyltransferase 2)
- TMEM167A (transmembrane protein 167A)
- STYX (serine/threonine/tyrosine interacting protein)
- REV1 (REV1 DNA directed polymerase)
- SEPTIN3 (septin 3)
- MAP3K2 (mitogen-activated protein kinase kinase kinase 2)
- BRWD3 (bromodomain and WD repeat domain containing 3)
- YLPM1 (YLP motif containing 1)
- VAMP1 (vesicle associated membrane protein 1)
- LUC7L3 (LUC7 like 3 pre-mRNA splicing factor)
- SATB2 (SATB homeobox 2)
- TMX1 (thioredoxin related transmembrane protein 1)
- ZBTB20 (zinc finger and BTB domain containing 20)
- USP15 (ubiquitin specific peptidase 15)
- ATF6 (activating transcription factor 6)
- ZMIZ1 (zinc finger MIZ-type containing 1)
- DDX50 (DExD-box helicase 50)
- ELAVL4 (ELAV like RNA binding protein 4)
- USF2 (upstream transcription factor 2, c-fos interacting)
- GABBR2 (gamma-aminobutyric acid type B receptor subunit 2)
- PAPOLG (poly(A) polymerase gamma)
- VAPA (VAMP associated protein A)
- HOXA10-HOXA9 (HOXA10-HOXA9 readthrough)
- SETD7 (SET domain containing 7, histone lysine methyltransferase)
- RETREG1 (reticulophagy regulator 1)
- IQSEC3 (IQ motif and Sec7 domain ArfGEF 3)
- METAP1D (methionyl aminopeptidase type 1D, mitochondrial)
- CISD2 (CDGSH iron sulfur domain 2)
- HDGFL3 (HDGF like 3)
- PDE7A (phosphodiesterase 7A)
- PDE4D (phosphodiesterase 4D)
- LIN7C (lin-7 cell polarity scaffold C)
- RUNX1T1 (RUNX1 partner transcriptional co-repressor 1)
- EIF3A (eukaryotic translation initiation factor 3 subunit A)
- LDLRAD4 (low density lipoprotein receptor class A domain containing 4)
- DGKH (diacylglycerol kinase eta)
- SP2 (Sp2 transcription factor)
- GVQW3 (GVQW motif containing 3)
- ZNF652 (zinc finger protein 652)
- ZSWIM6 (zinc finger SWIM-type containing 6)
- MYLIP (myosin regulatory light chain interacting protein)
- NUFIP2 (nuclear FMR1 interacting protein 2)
- ITPRID2 (ITPR interacting domain containing 2)
- PEG10 (paternally expressed 10)
- APPBP2 (amyloid beta precursor protein binding protein 2)
- ARL4C (ARF like GTPase 4C)
- MPPED1 (metallophosphoesterase domain containing 1)
- AQP11 (aquaporin 11)
- PLXND1 (plexin D1)
- FIRRM (FIGNL1 interacting regulator of recombination and mitosis)

Predicted targets whose best site is 8mer (31):
- FRS2 (fibroblast growth factor receptor substrate 2)
- NCOA2 (nuclear receptor coactivator 2)
- SHOX2 (SHOX homeobox 2)
- EGFR (epidermal growth factor receptor)
- YIPF4 (Yip1 domain family member 4)
- TGFB3 (transforming growth factor beta 3)
- SRPK2 (SRSF protein kinase 2)
- TOB2 (transducer of ERBB2, 2)
- CASD1 (CAS1 domain sialic acid O acetyltransferase 1)
- JADE3 (jade family PHD finger 3)
- TTLL7 (tubulin tyrosine ligase like 7)
- NFIA (nuclear factor I A)
- TTC28 (tetratricopeptide repeat domain 28)
- DIXDC1 (DIX domain containing 1)
- IRS1 (insulin receptor substrate 1)
- WNK3 (WNK lysine deficient protein kinase 3)
- ZFHX3 (zinc finger homeobox 3)
- GNAQ (G protein subunit alpha q)
- NEGR1 (neuronal growth regulator 1)
- PPM1E (protein phosphatase, Mg2+/Mn2+ dependent 1E)
- UQCC1 (ubiquinol-cytochrome c reductase complex assembly factor 1)
- FOXF1 (forkhead box F1)
- TCF7L2 (transcription factor 7 like 2)
- CNOT6L (CCR4-NOT transcription complex subunit 6 like)
- EYA1 (EYA transcriptional coactivator and phosphatase 1)
- RC3H1 (ring finger and CCCH-type domains 1)
- HMGA2-AS1 (HMGA2 antisense RNA 1)
- EXOC5 (exocyst complex component 5)
- DCAF10 (DDB1 and CUL4 associated factor 10)
- SH3D19 (SH3 domain containing 19)
- STAG2 (STAG2 cohesin complex component)
